blastocyst development
Sus scrofa, Gene Ontology annotations

The process whose specific outcome is the progression of the blastocyst over time, from its formation to the mature structure. The mammalian blastocyst is a hollow ball of cells containing two cell types, the inner cell mass and the trophectoderm. The blastula follows the morula and precedes the gastrula in the developmental sequence.

Identifier: GO:0001824
Parent terms: is a animal gross anatomical part developmental process; part of in utero embryonic development
Child terms with annotated genes: blastocyst formation (7); blastocyst growth (2)
Aspect: biological process
Evidence codes: IEA electronic annotation; ISS sequence or structural similarity

Genes annotated directly (3):
- POU5F1 (POU class 5 homeobox 1): involved in, IEA
- HORMAD1 (HORMA domain containing 1): involved in, ISS; IEA
- HAND1 (heart and neural crest derivatives expressed 1): involved in, IEA

Further genes annotated to more specific terms (8):
CNOT1 CNOT3 FURIN HOPX RLN2 TFAP2C ZP3 ZPR1
